Cell type: Lymphocyte cells, Lung
Species: Mus musculus
Database: singleCellBase
Subtypes: Lymphoid tfs; Lymphoid-lineage; ILC subset 2; Innate lymphoid cells (ILCs); T-lymphocytes; Innate lymphoid cells progenitors (ILCPs); Lymphocytes
Papers: BCG Educates Hematopoietic Stem Cells to Generate Protective Innate Immunity against Tuberculosis | Lung Single-Cell Signaling Interaction Map Reveals Basophil Role in Macrophage Imprinting | Neuropeptide CGRP Limits Group 2 Innate Lymphoid Cell Responses and Constrains Type 2 Inflammation | Calcitonin Gene-Related Peptide Negatively Regulates Alarmin-Driven Type 2 Innate Lymphoid Cell Responses | CDK7 Inhibition Potentiates Genome Instability Triggering Anti-Tumor Immunity in Small Cell Lung Cancer
Tissue: Lung

Markers, PMID 29328912 (2):
Irf4, Pax5

Markers, PMID 29328912 (3):
Rag1, Rag2, Lck

Markers, PMID 30318149 (2):
Rora, Il7r

Markers, PMID 31353223 (3):
- Klrg1 (killer cell lectin-like receptor subfamily G, member 1)
- Thy
- Il7r (interleukin 7 receptor)

Markers, PMID 31353223 (3):
- Klrg1 (killer cell lectin-like receptor subfamily G, member 1)
- Thy
- Il7r (interleukin 7 receptor)

Markers, PMID 31604686 (1):
NA

Markers, PMID 31604686 (1):
- NA

Markers, PMID 31883968 (1):
- Cd3d (CD3 antigen, delta polypeptide)

Markers, PMID 32101596 (1):
NA

Markers, PMID 32855420 (1):
Cd3e

Markers, PMID 33002412 (2):
Gata3 Il1rl1

Markers, PMID 33002412 (1):
- Zbtb16 (zinc finger and BTB domain containing 16)

Markers, PMID 33397719 (4):
Cd4, Cd247, Cd8a, Cd19
